Organism: Candida albicans SC5314
Source: Candida Genome Database phenotype annotations

Genes whose perturbation gives this phenotype (11):
- GTR1 (Rag GTPase): null, homozygous diploid, classical genetics PMID:29152581
- SFP1 (zinc-coordinating transcription factor): null, homozygous diploid, classical genetics PMID:26087243
- HOF1 (formin-binding protein): null, homozygous diploid, classical genetics PMID:31940254
- TOR1 (phosphatidylinositol kinase-related protein kinase): reduction of function, heterozygous diploid, classical genetics, repressing conditions (+doxycycline) PMID:35687592
- RHB1 (putative GTPase): null, homozygous diploid, classical genetics PMID:29152581
- PHO84 (phosphate transporter): null, homozygous diploid, classical genetics PMID:28566496
- STP2 (Stp2p): null, homozygous diploid, classical genetics PMID:32425915
- VPS11 (tethering complex subunit): null, homozygous diploid, classical genetics PMID:27833594
- ARP1 (actin-related protein 1): null, homozygous diploid, classical genetics PMID:33363697
- NRG1 (Nrg1p): null, homozygous diploid, classical genetics PMID:27833594
- SCH9 (serine/threonine protein kinase): null, homozygous diploid, classical genetics PMID:27833594

Phenotype: resistance to chemicals: decreased (sirolimus)
Parent terms: is a resistance to chemicals: decreased
